GO0031116 positive regulation of microtubule polymerization
Homo sapiens, miEAA, miRWalk GO mature

microRNAs (43):
hsa-let-7e-5p hsa-miR-103a-3p hsa-miR-106b-5p hsa-miR-124-3p hsa-miR-1260b hsa-miR-130b-3p hsa-miR-132-3p hsa-miR-135a-5p hsa-miR-135b-5p hsa-miR-148a-3p hsa-miR-155-5p hsa-miR-16-5p hsa-miR-181a-5p hsa-miR-186-5p hsa-miR-190a-5p hsa-miR-192-5p hsa-miR-193b-3p hsa-miR-196a-5p hsa-miR-199a-5p hsa-miR-19b-3p hsa-miR-21-5p hsa-miR-210-3p hsa-miR-214-3p hsa-miR-215-5p hsa-miR-218-5p
hsa-miR-221-3p hsa-miR-222-3p hsa-miR-24-3p hsa-miR-26b-5p hsa-miR-27a-3p hsa-miR-296-5p hsa-miR-30d-5p hsa-miR-320a-3p hsa-miR-346 hsa-miR-34a-5p hsa-miR-34b-5p hsa-miR-34c-5p hsa-miR-455-3p hsa-miR-7-5p hsa-miR-877-3p hsa-miR-9-5p hsa-miR-92a-3p hsa-miR-98-5p
